Set: MCM7
Species: Homo sapiens
Database: Harmonizome dataset NURSA Protein-Protein Interactions
Description: minichromosome maintenance complex component 7. The protein encoded by this gene is one of the highly conserved mini-chromosome maintenance proteins (MCM) that are essential for the initiation of eukaryotic genome replication. The hexameric protein complex formed by the MCM proteins is a key component of the pre-replication complex (pre_RC) and may be involved in the formation of replication forks and in the recruitment of other DNA replication related proteins. The MCM complex consisting of this protein and MCM2, 4 and 6 proteins possesses DNA helicase activity, and may act as a DNA unwinding enzyme. Cyclin D1-dependent kinase, CDK4, is found to associate with this protein, and may regulate the binding of this protein with the tumorsuppressor protein RB1/RB. Alternatively spliced transcript variants encoding distinct isoforms have been reported. [provided by RefSeq, Jul 2008] (NCBI Entrez Gene Database, 4176)
Link: http://www.ncbi.nlm.nih.gov/gene/4176
Set type: interacting protein
Association: protein-protein associations by co-occurrence of proteins in complexes recovered using IP-MS
Measurement: protein complex by immuno-precipitation followed by mass spectrometry

Genes (5):
MCM2, MCM6, MCM3, MCM4, MCM5
